Organism: Homo sapiens
Source: Harmonizome dataset GO Biological Process Annotations 2015
Set type: biological process

Genes (77):
ABCC2 ACVR2B ADM ADORA3 AGTR2 ANXA1 AQP1 BTK CACNA1C CAMK2G CARTPT CDK16 CPLX1 CPLX3 CRHR1 CRYM CYB5R4 EDN1 EDN3 EIF2AK3 EXOC3L1 FAM3B FFAR1 FFAR4 FKBP1B
FZD4 GAL GATA3 GHRH GHRHR GHRL GHSR GPR119 HNF1B HTT IL1RN IL6 ILDR2 INHBA LEP LTBP4 LY6E LYN MAFA MC4R MYO5A NEUROD1 NPFF PCLO PDX1
PTPRN RAB11B RAB11FIP2 RAB11FIP5 RAB1A RAPGEF4 RIMS2 SERPINA7 SLC16A2 SLC18A2 SLC22A1 SLC22A9 SLC30A8 SMAD2 SMPD3 SNAP23 SNX19 STXBP3 TACR2 TBX3 TMF1 TRPV4 TTR UBE2Q1 VGF
VIP YWHAZ

Gene set: hormone transport
The directed movement of hormones into, out of or within a cell, or between cells, by means of some agent such as a transporter or pore. (Gene Ontology, GO_0009914)
Link: http://amigo.geneontology.org/amigo/term/GO:0009914
